PTBP1 (polypyrimidine tract binding protein 1) (part 4 of 5)
Homo sapiens, GTRD 20.06

Method: at least one ChIP-seq meta-cluster of the factor in the promoter, -1000 to +100 bp from the transcription start site

Bound genes, continued:
CENPL, LAMTOR2, AGPS, IFT70B, NSMCE3, ENSG00000279283, MINDY1, CD101-AS1, SDC1, ENSG00000260735, AL162274.1, AMH, DTNBP1, ENSG00000228201, SLC29A2, PXN, RHBDL1, LOC100652758, SAR1B, PNO1, LINC00612, TEAD2, SNHG4, RBM7, MIR194-2HG,
CHST2, EML2, TNS1, MYO10, ENSG00000277444, GNAI2, EEF2, ALG10B, ARL6, BLTP3A, MFN1, RPL30, AL034548.1, STK17A, GLTC1, PPP1R13L, LOC124901449, CPE, ENSG00000269145, STX6, B9D2, RACGAP1, BRCA1, PRKAG3, PHF3,
GNB2, ASB7, ENSG00000267321, SLC39A3, LINC01703, CSNK1D, ADGRL1, MRPL55, RPS6KA3, DLGAP4-AS1, SCP2, IL12B, ZNF609, RPL10A, SNX8, SPATA2, CENPM, CCDC12, JADE1, FASN, EPC1-AS1, HJURP, RFX4, ENSG00000275645, ENSG00000283010,
ENSG00000275559, RCC2-AS1, GPATCH8, NR2F2, ELN-AS1, RNU6-1, EPC2, KBTBD6, CCDC22, RPN2, MIR23A, DCAF17, PITX1, CNBP, ZNF33A, ESF1, ENTPD4, DMAP1, VMA12, TDRD3, MIR6821, ENSG00000228485, ENSG00000267598, BRIX1, AC137834.2,
SLC25A45, CDC14B, GHET1, AC073283.2, KXD1, CIT, CA12, ENSG00000279369, SLC17A5, CNPY4, ENSG00000250770, KCNQ1OT1, LINC02684, GPS2, ENSG00000267228, LINC01728, MAP4K5, MMP14, ANAPC1, ZNF629, AATF, ENSG00000196096, ELOF1, TNFSF13, DUS4L,
ENSG00000260924, ENSG00000223503, AC008735.2, C12orf60, CCT2, POLR2B, CRTC1, ENSG00000268107, AC084211.1, CYSTM1, POU6F2, PLA2G2E, ENSG00000267314, CSRP1-AS1, BNIP3L, ZNF75A, CDCA3, GTF3C2-AS1, MIR499B, CSNK2A1, FAM187A, FARS2, NUP42, STRN4, B4GALT5,
APTX, ADGRL1-AS1, SON, SGSM2, POLN, ENSG00000223768, ZNF771, AC068724.1, PURA, PSMD5, OTUD3, IGFBP1, TMEM218, AL365181.3, SIAH2, LOC100130612, SERPINB6, RCN1, MIR616, ISM1, B4GALT2, INO80, TATDN1, NFIX, LBX2,
ITFG1, GYG2, ESRP1, TCEA2, AC010463.2, QARS1, MCF2L, DCAF8, PTMA, ZNF425, VPS36, ZMAT3, SF1, SLC9B2, PTS, PIGQ, ENSG00000236153, MMP28, PRORP, LRRC46, INCA1, ZSCAN18, AC015849.2, ATG10, CCT7,
SLC30A5, DBH-AS1, CITED1, BCAP29, CHTF18, SEC22A, SKIDA1, DHRS4L2, MCPH1-DT, GSK3B-DT, ENSG00000273537, METAP2, GGCT, CHUK, TNNI3, DLG1, ZNF613, SLC60A2, DTNA, RECQL4, CRY2, PSME2, ABI1, GPD1L, SYT16,
MT1A, UROC1, MIRLET7IHG, PUM1, NDUFAF6, ENSG00000229016, LOC105370047, TEX14, FMR1, DCLRE1A, AC015802.4, PPM1H, RPS2P10, ACOT1, COL9A3, CDC42BPA, CPNE6, STOX1, RXFP4, TRIM29, EFCAB14, NUDT21, SMARCD2, SEC23A-AS1, ENSG00000257921,
CHTF8, GUSBP5, ENSG00000248121, WDFY3-AS2, TM9SF3, ENSG00000261416, ENSG00000260702, IVNS1ABP, IZUMO4, AC018653.1, TRAPPC4, LOC100505942, RTRAF, FBXW9, USP54, FAM124A, ZKSCAN5, IQGAP2, AC013565.3, SPRED2, VDAC2, ATP7B, SLMAP, EHD3, KRT18P4,
CEP19, MAGT1, ENSG00000257830, ENSG00000225741, ILRUN-AS1, AP001432.1, C1orf56, LYPD2, PTPRN, AC007679.1, S100A16, MYCBP2, CTNNA1, LSP1, CHRNB1, GPER1, FXYD5, KEL, CCDC142, ENSG00000242759, CCDC34, AC087752.3, R3HDM2-DT, ENSG00000267174, RGS3,
WDR37, TK2, CRHR2, SYTL3, DACH2, DNAJC4, UBE2D2, AP001496.2, HS3ST3A1, SLC26A11, DARS2, EPG5, AC245452.5, PFKFB3-AS1, DHX38, STPG2, EIF2A, PCIF1, MIR3936HG, DNAAF3-AS1, PROX1-AS1, ABR, CMPK1, AC009126.1, CTNNBL1,
LGR5, LAPTM4B, LYRM2, ZNF385B, U2SURP, HMCN2, AC001226.1, ENSG00000244479, DUSP22, CAMK2N2, ARFGEF3, NDUFV1-DT, ITPR1-DT, CUEDC1, NSFL1C, VLDLR-AS1, SIGIRR, C2orf69P4, ENSG00000282836, SACK1A, OMA1, HCG25, TRIM46, NDRG1, FUBP1,
DPH6-DT, PGBD5, CORO2A, BANF1, ENSG00000278938, ISY1, LIX1L, NKX2-1, ADAMTS13, FUT6, RSRC1, MTRR, DNAJC3-DT, ENSG00000259424, UBE2V1, CACNA1H, RILPL2, TMTC3, PCNX4, ENSG00000254054, CYP26A1, FAM138E, SERTAD3, KMT2C, MTHFS,
MFSD6, LCN12, TFDP2, HES1, MRPS7, TMED1, ZNF557, IER3IP1, MINK1, AC009120.2, PAX8-AS1, CSTF3-DT, LINC02026, USP38, TMEM238, UBR5, NCOA1, AL080276.2, POLE2, AL353732.1, SP6, SMPD1, RHPN1, TADA3, HIF1AN,
ZNF335, MIR4429, MZF1, ENSG00000260657, CYP8B1, ENSG00000273433, LINC02453, PELP1-DT, TMEM35B, NAT9, ZNF521, MYSM1, PCSK4, MRPL2, PET117, SSPOP, TNRC18, ZKSCAN2, ZNF787, LINC00667, GAA, SLC25A21, WDR46, OSBPL3, WARS1,
CTSO, LZTS3, FAM157A, C1orf52, TM2D1, ACTG1, RWDD2B, XKRX, TRAV38-2DV8, AC067930.3, BTBD10, LINC01833, SPHK2, AC138028.3, BISPR, SPTBN1, ENSG00000239445, ITGA5, TMEM120A, AP002761.2, SNX33, ASIC1, PATZ1, SARS2, LYRM4,
TGFBI, MIR4515, AC012368.1, NPHP3, NIBAN2, TSC22D1, SNORD27, PTPN4, LOC124900275, MMP7, PPARG, AC135048.2, HAS3, TCP11L2, ABCB1, PITPNM1, CIBAR2, ARHGEF7, TRIAP1, STAT6, ALAS1, CTTNBP2, POLG-DT, SLC29A4, FGF8,
ARSG, EEF1A2, PSMD14, CCNO-DT, NXNL2, FIGNL1, TSPAN15, RECQL5, SLC4A1AP, ZWILCH, CALR3, TRAM1L1, RPS10-NUDT3, ZDHHC23, GFUS, FAM3C, SUV39H2, DZIP3, FAM120AOS, PSMG2, FOXO3, NDUFAF5, LCA5L, MYRIP, ENSG00000279865,
PARVB, PEBP4, CNTNAP5-DT, PIK3C3, NACA, BMP2K, NDUFS6, MMP24, HECW2, RAB3C, WNT2B, STXBP2, CDC45, GCFC2, ZNF300, LINC00229, LINC01234, CHCHD3, BTBD19, FBXO46, SAFB, POU2AF3, TIMELESS, GOLGB1, ENSG00000254554,
COA3, ANKRD11-AS2, CCHCR1, COLGALT2, ADGRE3, PEAR1, DHX8, ATOSB, BPIFA4P, ZNF672, ENSG00000267179, EML1, AC008667.3, NAP1L1, MACROD1, IFITM9P, SVOP, NRBF2, STARD10, RAB34, GARIN5A, ENSG00000228616, FYN, KRT18, MIR3939,
XRN1, YWHAH, PIGG, LMNTD2, CEPT1, JMJD7-PLA2G4B, LOXL1, E2F7, PARP10, ENSG00000224086, FZD4, IGLVI-68, P2RY2, SNX30, HYDIN, MAP3K2-DT, EXOSC10, SLC6A8, AL021707.1, ENSG00000275785, TYROBP, C19orf53, CCDC187, SFT2D2, VAT1L,
AC034102.6, ENSG00000258017, DENND11, ENSG00000273269, ORMDL1, LINC00857, SGSM1, ITPRIPL1, TNIP2, MRO, AC009961.1, GATA5, LOC122526780, HSPA5, TMCC3, TNFAIP3, HJV, ENSG00000231675, CCNL2, TIGD5, PIN1-DT, ZCCHC2, MYADM, DUSP15, RAD23A,
NOL4L-DT, MMP11, MSH5, CDC16, TREX2, TTLL9, ENSG00000283515, CCT5, PSMD12, MIR1258, IFI35, RPL13P10, SLC39A9, LIN28B, AC128687.2, ENSG00000259003, DDX23, ENSG00000264772, ENSG00000261459, HEXIM2-AS2, ENSG00000248503, FUT9, KCTD15, NINJ1, VPS18,
ZFAS1, PLIN3, TTC14, PLEKHA8P1, BAIAP2, HOXA6, ENSG00000228146, H2AC7, AC005625.1, ENSG00000273179, SIL1, ZNF599, DIS3, ZNF341-AS1, NRIP3, KLHDC10, ENSG00000273272, ENSG00000141858, GSDMD, ZNF407, HRK, AC020765.2, ENSG00000227482, MIR6864, WIPF2,
RPS6KB2, MTRF1L, UFSP1, SUB1, CDNF, TBC1D9, ANAPC15, ENSG00000264655, UCN2, CLTA, NACC2, TPX2, DLD, GNRHR2, TMEM11-DT, FRS2, ZNF383, SH3BP5, ENSG00000268992, MIR762HG, ENSG00000269921, AGXT, HNF4A-AS1, ENSG00000266929, NIPSNAP2,
TLN1, PRMT6, ENSG00000248275, CCDC122, MXRA8, HSPB1, NATD1, GALNT6, TRIM6, ENSG00000228327, ZC2HC1C, ENSG00000254618, TTI2, RABGEF1P1, AC004466.3, AC127002.2, SSR1, SPMIP8, NKAIN4, ARL15, AUNIP, ENSG00000249996, PHIP, ENSG00000262879, TSPAN16,
RTN4R, ACCS, ENSG00000256825, AC100778.3, ACO2, CARHSP1-DT, UBE2F, TMEM259, MTMR14, UQCC6, AP001062.2, ENSG00000274874, PITPNA, MASTL, AP000553.3, NEURL4, AC245884.1, TBC1D9B, AL390816.2, ZNF547, ASAH1, CPAMD8, GRB7, HGH1, WDR83OS,
ENSG00000258446, MICAL3, AL355490.2, ENSG00000269954, RPS8, ADCY3, MAEL, WASHC2FP, GRPEL1, APOLTP, AL359317.1, AC120114.2, SLC7A5, MT-ND5, C11orf21, PRDM12, MIR212, MIR6892, DNAJB4, ARHGAP42, SPRY2, ODAD3, ENSG00000105889, DMAC2L, MST1R,
MIR345, ENSG00000260213, ENSG00000280607, ZBTB46, FAM161B, PIGV, H4C1, KIF3B, OSBPL8, CD83, CCDC144CP, AC016738.1, GALNT14, FAM228B, IGFBP2, PHKB, SLC25A3, PCSK6, KCTD8, ZDHHC4, ENSG00000186184, SNORD34, ENSG00000278217, ENSG00000282199, RNU5D-1,
RNA5SP493, MATCAP2, MED4, C21orf58, RPL35, DUSP10, PPIF, SLTM, AC105020.1, MIR150, CYP26B1, TIPIN, AC243965.2, VEGFB, AC097641.2, NIP7, PGPEP1, ENSG00000259132, ENSG00000277427, EID2B, IQUB, BCKDK, OXSM, HYPK, FLJ16779,
SMC2, CEP43, HNRNPUL1, ZNF773, H2AX, PPOX, MPRIP, ENSG00000252139, MAP7-AS1, AC083843.2, MIF4GD-DT, CLDN14-AS1, ENSG00000224043, ENSG00000280359, ZNF780B, SPAG16, AP4E1, ERFE, EMP2, SLCO5A1-AS1, IGF2BP3, MYL6, HARBI1, UTP18, AC091212.1,
ENSG00000261717, CCM2, TMEM42, VCF2, PAPSS1, LDHD, MIS18BP1, SAMD4B, IL10RA, SREBF2, ELP2, TEC, APBB1, GSDME, TRAF2, YIPF3, FZD4-DT, SERINC5, STMN3, DNAAF4, PVR, FKTN-AS1, ENSG00000119812, LINC01273, MIR4521,
CDIN1, AL355483.1, GLIS2, FLVCR2, COQ4, TFB2M, ASPHD1, UBE2I, TPD52, MKRN1, ILF3-DT, AL133240.1, PLEKHG6, G2E3, ENSG00000255104, SPRYD7, SNORD25, ENSG00000274430, KLHL21, NECTIN1, IGLV2-11, AL691482.3, EHHADH, ZNF800, RPL13AP19,
UBIAD1, ZNF93, SCNN1A, PFN1, ENSG00000267299, EDEM3, TONSL, ARHGEF1, CLTCL1, WASHC2C, ZNF695, OSMR, ULK4, JPH3, PXMP2, PTPN7, LINC02476, ENSG00000237662, PDHX, MRM3, H2AC1, RPS2P37, ZNF837, ENSG00000258101, LLPH-DT,
MYL12B, KBTBD2, ZNF765, POLR1H, PLEKHA3, MTOR, PPIAP81, NDUFC2, TMEM106B, TCF7, AJUBA, CDK3, NECAB3, HOMEZ, MSANTD4, AC098850.2, PTGES2, ENSG00000250986, SPPL2B, SUN2, LHX1-DT, ENSG00000241990, COXFA4L2, STX10, WDR90,
VCP, EPHA6, RPH3AL, AC107294.1, FEM1B, SERINC3, SRBD1, MISP3, ALCAM, SETBP1, ENSG00000279584, RABGAP1L, GREM1, WASF2, PRMT1, BRD9P1, ENSG00000238166, SNRPA1-DT, ADCY6-DT, COPS7A, RPS14, C19orf12, DENND3-AS1, OGFOD3, BAG6,
DNAJC11, NEU1, ABCC11, LGALS8, SLC1A5, AKIRIN1, CATSPERD, WDHD1, BICDL2, KIFBP, TRUB2, ATP13A4, AC010205.1, H2AC10P, SLIRP-OT1, MALAT1, HRH3, PLXNB1, ENSG00000280046, ENSG00000203497, TMEM9B, TMEM8B, SCAND3-AS1, CMTR1, INSRR,
PKN2, ZP1, GFI1, INTS4, PAQR3, SRP9, DPP4, STAG3, HS1BP3, AP000781.1, THUMPD3, RMDN1, HAUS4, AC243547.2, C11orf98, KLF11, JMJD4, CACYBP, CTCF, ZNF253, ENSG00000224807, MZB1, ENSG00000186301, TAF11, TUT7,
PLK1, LINC01271, MEGF8, SPRY1, COX15, SNX25, SESTD1, TTC13, GAS5, SNHG3, USP2-AS1, RFC4, POU6F1, MTUS1-DT, DHX29, ACTN3, S100A1, CRHR1, LDB1, HEPH, OAT, PGF, AC018521.7, LYPD5, CD6,
DHX9, ENSG00000232104, LRRFIP2, SEPTIN11, UBE2F-SCLY, BPGM, ENSG00000261348, BATF, TBX21, AC116036.2, BACE1, APCDD1, GIGYF1, DAB2IP, XKR9, SNX25P1, CHPF2, PICK1, ENSG00000213946, CRIP3, TAMALIN, LRRC73, PFDN4, TENM3, BCAR3,
BTN2A3P, CNGB1, CFAP418-AS1, PLPP2, KIF1B, GP6, ZNF511, RPH3A, ARC, SSU72-AS1, POLR2J4, CEACAM1, NCOA2, ISG20, ALDOA, TROAP, NOP10, USP15, SFMBT1, NT5C1A, DNM1, EHBP1L1, CD300LG, IL15, NUP210,
ENTREP3, CYB5D2, CCDC183, RPS4X, AC063976.1, UTP11, MRPL12, TMEM92, RAB30, RHPN2, DIS3L-AS1, PLA2G4F, HYLS1, AP006287.2, ENSG00000270419, TACC3, ENSG00000236677, AP004609.3, ZNF625, ATP6V0E2, AP3M1, FAAP20, WT1-AS, RAB35-AS1, HNRNPUL2-BSCL2,
LAMB2, USP49, GTPBP2, ZNF23, RFWD3, ENSG00000280103, RANBP6, ENSG00000166272, MLLT6, B3GNT5, MATK, MIR7-3, EIF3I, GEMIN7, ENSG00000273345, VPS13D, ENSG00000268061, TGIF2-RAB5IF, CCDC186, CCDC9B, SH3PXD2B, VDAC1, RWDD3, ARHGEF10, AC010654.1,
AC211476.2, SH3GL1, TMEM9, ZNF322, EIF1, PCGF3-AS1, ZNF564, LINC01191, ENSG00000249740, TBC1D4, DMTN, AC120498.9, FBXW8, KBTBD7, ANKRD35, IFT54, RAB18, ENSG00000230832, SCLY, MYO18A, LDLR, ZG16B, CIMIP1, COMMD2, ZNF426,
PAIP1, ENSG00000272410, AC091045.1, TFCP2L1, ENSG00000229862, MT-TN, PDE11A, NDRG4, AC104662.2, POLDIP2, DCTN5, ZNF280B, SMYD5, NIPAL3, RMI2, POC1A, CHD2, TMEM59L, MZT2A, CFAP65, ZBTB4, SYTL4, CCDC15, USP16, SHANK1,
AL357314.1, AL512625.2, ADAM32, CDIPT, B4GALNT2, ACVR1B, TIA1, ENSG00000249406, COMMD3-BMI1, RPL21P29, MTND6P4, SNORD101, MIR5587, MARCHF8, CKAP4, ITFG2-AS1, CEP192, ENSG00000260430, RAX2, NEURL3, SGMS1, NOP53-AS1, MIR3199-2, AC009093.2, LRRCC1,
PIK3CD-AS2, SP2, PRCP, CMIP, ADGB, DECR2, ENSG00000270504, AC092720.1, NUDT22, GBA2, ENSG00000259943, MORC2-AS1, MAP3K12, TMEM60, NBAS, SCAMP4, KISS1, ELAVL1, TMCO4, PCF11, PDXP-DT, DIPK1B, KIAA1328, UQCRQ, CHRM1-AS1,
ENSG00000272562, INPP5K, LOC442497, INO80C, ENSG00000224311, RBM17, DOLPP1, ZNF232-AS1, ENSG00000270562, KDM4A, ENSG00000230555, ENSG00000258529, ZNF674, GSN, PGBD1, TNIP1, MELK, LONRF3, SLC35B1, LRRC9, ENPP2, ENSG00000262920, MISO1, ENSG00000170919, TRAM2-AS1,
CDIP1, SLCO1A2, ENSG00000262633, ARID3B, RN7SL771P, ZFP30, ENSG00000253695, H2BC15, FAAH, MISFA, HECTD2, GMFG, FLJ13224, ZFAND6, SF3B2, POGLUT2, PI4KA, IMP3, DPP9, ADAMTS10, PLP2, CHST3, AFG1L, PTPN6, UBR4,
TMEM168, ID1, CPT1C, RPL32, ENSG00000260778, CACNB4, BMPR1A, LYST, ENSG00000256982, FBXO22, APRT, AL139246.5, ENSG00000258465, DPY19L3, TRIM23, LATS1, SNAI1, KAZALD1-DT, NOC3L, BUB1B, ZNF516-DT, RNF10, TAF10, ATOH8, AC132217.1,
KDM6B, IGLV11-55, DCAF4, PPDPF, ENSG00000232504, POLH, SLC25A6, ABCG1, CAB39, ENSG00000272297, SLC61A1, RPS17, KIT, ENSG00000224786, TOR3A, IPO13, BCL9, ENSG00000279753, LMTK1, AL161937.1, PDZD11, SLC39A4, SYNE1, GAR1, DGCR8,
DNAJC19, SLC27A6, GPAT4, ENSG00000280778, ENSG00000227540, CXCL1, GTSE1-DT, DIAPH1, DHCR7-DT, ADCY1, CCDC59, AP001453.2, PHF11, FRAS1, TFB1M, TPST1, SPOCD1, ACTL8, AL109811.4, RN7SL836P, ENSG00000255050, COX20, LSM2, XIST, ENSG00000273257,
ENSG00000253720, STC1, RAB23, CDKN2AIP, BPIFB3, MIR4757, PNPLA4, IST1, ENSG00000243491, POFUT1, FDXACB1, EIF4G1, NRSN2-AS1, ZNF845, SPR, LUC7L3, PRPSAP1, RPUSD1, PLD4, BTBD2, ENSG00000270604, SF3A2, ADAM15, GSTK1, RBPMS-AS1,
THOC5, RPL28, DNMT1, ENSG00000248668, ITPRIP, KPNA3, HGFAC, ATXN10, B4GAT1, RFC5, PLEKHA6, DDX39A, BTN2A1, C2orf76, MIR2113HG, JMJD7, AC007637.1, TXNRD2, CCT6A, RLIG1, GFI1B, CHMP4B, CBX1, GNA11, ENSG00000278041,
GCSIR, ABCA17P, NET1, FTCDNL1, ENSG00000279259, GTPBP3, OXSR1, SKA1, RPL22L1, PRDM2, PAK1IP1, PTX3, SNORD38A, MIR1260B, PACRGL, MRPL58, ADGRB3, ATXN7L2, UCK1, MMS22L, RABAC1, CDA, ENSG00000231881, WFIKKN1, ENSG00000258285,
AL360012.1, LINC03057, SNORA7A, P2RY1, RNU5E-1, LIN7B, CD68, ARMC1, AP001107.5, ENSG00000100101, ENSG00000254929, FAM43A, H2BC3, NECTIN2, KCNMB4, RTEL1, SLFN14, FOXI2, AL359182.1, IL6R, IL10RB, BORCS8, CCDC13, AC022098.4, USP46,
DOK1, LINC00885, ENSG00000259522, ENSG00000228348, AIG1, RSPH14, DNAI3, CLPSL2, CRYZL1, LYL1, HLA-DMA, EPHA10, XRRA1, TIMM23B, PSPH, LOC124906209, EXOG, HOXB-AS3, MED25, KRTDAP, PRKCH, FHIP1A, AL450468.2, APOE, TSNAXIP1,
NIPA1, IL1R2, PRKAA1, SPATA1, CAMP, LINC01159, PLCXD1, MIR210, AMZ2P1, DYRK4, MIR378D2HG, MYLK3, GNAO1, RPL3, ETS2, GTF2I, EPAS1, SCYL1, SCRN3, SEC13, NCR3LG1, AC020978.4, ENSG00000234521, ENSG00000224324, CNOT1,
CINP, RN7SL454P, UBXN8, RRS1-DT, ATL1, ZNF860, ACTMAP, AC012073.1, IQSEC3, IL17RA, LRRC28, JTB-DT, PSMD14-DT, RHOF, FLYWCH1, RN7SK, ENSG00000158169, ENSG00000267110, ATAD2B, FAM86B3P, TTLL12, KMT2B, ATG4D, TPM1, ENSG00000226038,
AC026368.1, AC064807.3, ENSG00000188365, MCRIP2, CCT6B, SNORA13, MKLN1, ITK, S100PBP, RPL34P17, PYCARD, GRHPR, MDN1, ADAD2, LOC100131041, EZH2, ENSG00000272438, ZNF786, MRFAP1L2, CLASP1, NCOA3, NT5C2, ENSG00000273106, LOC400622, RNGTT,
TFIP11-DT, ENSG00000228782, NEMP2, FXN, CLUHP3, PA2G4, RC3H2, MTF1, ENSG00000273184, WDR5B, GOLT1B, ALG9, EPHX2, KCNH3, MAFA, MPHOSPH9, AC138466.1, PYGM, FAU, CFAP251, RPS4XP16, ENSG00000242073, NEK8, UQCC1, PLEKHA4,
ENSG00000250282, ENSG00000215067, TENT4A, ENSG00000237580, WDR59, PANK1-AS1, SH3BGRL3, RIPOR3-AS1, GAL3ST1, ENSG00000254453, OAS3, LPIN1, AL033528.2, ITIH1, VPS54, ENSG00000283189, PLEKHM1, PASK, CEP68, NF1, HNF4A, MAP3K13, LRRC43, RNU2-17P, TSEN54,
ZNF592, H2AC16, MIR4418, DCBLD1, MIR9-1HG, RYR1, METTL25, ZSWIM4, AL008733.1, LRP1, FLJ30679, PARP9, AC005606.2, ABI3, AC008875.1, MDM4, TOX4, RNF103-CHMP3, AC012456.2, PSAPL1, AMBP, EHBP1-AS1, AC097358.2, ABCB9, EEF1B2,
SH2B1, ATM, MYO1B-AS1, TSC1, VPS53, EEFSEC, JAG1, ENSG00000245385, CRIP2, PPT2-EGFL8, RAB17, AKR1A1, NOS1AP, RNA5SP448, LMF1, ENSG00000182257, CFL1, PPCDC, NLGN2, EBNA1BP2, VWA3B, PLCB4, BMP1, AL645939.4, ENSG00000228393,
INPPL1, DNAAF9, ENSG00000230337, MIR3619, ENSG00000255136, HM13, CCRL2, VPS11, ENSG00000203441, METTL22, ENSG00000228144, ADGRA2, IGHMBP2, ENSG00000281938, LINC01285, TMEM63A, DNAH14, NAPA, SLCO5A1, ZRSR2, SNORD26, ENSG00000261485, TMEM278, GSTZ1, TXNRD1,
DDRGK1, ADH5, PBK, BEST1, ZNF587B, ENSG00000213453, TMPO-AS1, DNM2, XPA, ENSG00000247199, DDIT3, BRAF, NDUFB7, TMEM250, LINC00662, PROSER1, ANO1, RASGRF1, ACP1, SEMA4C, GPX2, MACROD2, ZC3H18, SIPA1L1, PLAUR,
EFCAB10, MIR4500HG, UBE2B, ITPR2, DSTN, ARHGAP4, ENSG00000233203, TRAK2, DNAH6, CCDC61, CR2, CDC42EP2, RCAN3, MIR3074, LNPK, CRK, TNFSF12, AL162231.2, SEZ6L2, ENSG00000226465, MYBL1, PIP5K1B, SMOX, ATXN2L, ENSG00000271616,
CDC42EP3, SERPINF1, SSBP3P5, SALL4P3, FP565171.1, KIAA1958, FBF1, ENSG00000228801, ZNF565, ENSG00000278982, PRR14, ZNF276, BCAN-AS2, AC008655.2, HPS4, SOD2, HOXA3, EDRF1, ENSG00000260350, AC104564.2, CCT6P3, ENSG00000280426, NEK9, ENSG00000167774, GALR3,
ZNF646, LINC01586, ARSI, NUCKS1, ATE1, FAM133B, SRSF3, SBK3, CDKL1, SLC46A1, MIR4522, LINC00689, RICTOR, NMRK1, ENSG00000273796, ICAM3, NEIL1, CRELD2, ENSG00000264066, AC087289.1, LINC02716, ENSG00000272969, IL6, ENSG00000255730, GCDH,
CD99P1, AK6, AC011497.1, ICOS, MMP24OS, VPS37B, TATDN3, GTF3C4, SYNGAP1, SLC2A4, TSHZ2, AL449423.1, ENSG00000263627, TIGD1, TMEM273, VASH1, ENSG00000267624, TMEM51, AL161669.1, GEMIN8, ARL1, SLC28A2-AS1, LOC107984851, AP001628.2, SLFN5,
AL139288.1, ENSG00000265179, H2AZ2, ACOX2, AC005332.1, PRPF38B, SYNPO, UBAC1, ENSG00000272762, SNORD13P3, HDHD3, CDK5R2, CCSAP, ALOX12B, ENSG00000215440, CSRP2, TMEM266, ENSG00000261431, PHF21A, FHL3, ENSG00000268744, MEIS2, MANEAL, CPEB2-DT, MACROH2A2,
ENSG00000237879, LINC01011, POLG2, AL121672.3, HHAT, SECISBP2L, PRMT5, UBE2J2, EEIG2, MRPL44, FABP4, ENSG00000254279, AC138512.1, ENTR1, ABHD5, PAMR1, ENSG00000224916, ANKRD52, UBL7, CCNB1, FXYD6, ENSG00000223813, RPA1, KLF15, ACSL1,
DHODH, MAP4K2, MIR365A, MAU2, TGS1, CCL20, BMP2K-DT, CDK19, H2BC17, AC012676.1, FRG1, FAH, SLC22A12, ARHGEF28, LCOR, COLEC10, PGLS-DT, GIT1, TFAM, ANGEL1, PPCS, SEPTIN10, BKGD, MTHFSD, AC116366.1,
ENSG00000278050, HELZ, PHYH, SDK2, RILP, C1orf122, PLD2, SRP54, EIF2AK2, DYNLL2-DT, SLC4A2, H4C5, ENSG00000271335, RPL32P27, PPP4R2, AC012313.9, PYCARD-AS1, ENSG00000254728, ENSG00000237499, LINC03009, PDE6G, ENSG00000140650, SMUG1, SCNN1B, ENSG00000224505,
MRPL30, RFXANK, TOPBP1, PTBP1, SNORD43, COG3, AC091729.2, MAP3K20, CSNK2B, TAF3, SNORD52, SLC44A4, GRM2, LAMP1, NXT1, BOK, ENSG00000230216, RPS2, WNT6, LOC730098, TMEM50B, ZNF189, KRIT1, ZNF83, RABGAP1,
AC080013.5, TSSK3, RITA1, HSD11B1L, ZNF408, AL357078.1, CNTRL, DAGLA, PHLDB2, ENSG00000225446, TOR1AIP2, MRPL53, AC105137.2, GRN, RB1, SEMA4A, ERMP1, CYP2U1, SNX15, CALB2, DRC10, ENSG00000276784, ZBTB37, SNAPC2, ARSA,
SEMA3G, SARNP, SAMD8, HIVEP1, BBX, CCDC85A, ZNF529-AS1, GTF3C6, AC105935.1, NOP53, MIR141, XTBD1, TMEM86B, ZNF670, AC020659.2, SNRK, ENSG00000280890, DLG1-AS1, PIGZ, H2BC21, ASB15-AS1, TMEM120B, ENSG00000260526, LZTS2, CTAGE13P,
TMEM170A, ZFP91, WDR54, AHNAK, RNU6-92P, MSN, ENSG00000283142, ENY2, DXO, EIF3L, NPB, CCDC83, GMDS, COX7A2, MIR148A, ZNF436-AS1, KIF14, VPS39, PRRT2, LOC124905349, ATPAF1, IGSF8, THSD4, AC074389.3, H3C12,
AMZ2, MED13L, DDB1, EHMT2, ENSG00000258881, BRI3, SLC2A4RG, PSMC3IP, AL355482.1, UQCRFS1-DT, C10orf67, RNF126, ENSG00000235333, LINC00846, IGLV1-40, AC015813.4, HOMER1, TAF6, ZBTB17, LSM10, ATP1B1, AL162386.2, RBBP6, UBE2H, RAP2C,
MUTYH, CAPRIN1, LETMD1, EXOC2, CIMAP3, PARP14, IL18R1, TAF15, FARP1, AKR7A2, KRCC1, DAPK3, DCAF7, THEM6, CEP72, ELOVL7, CHMP1A, ZNF700, AL136301.1, ENSG00000229947, FBXO36, SUPT3H, MIR3613, TH2LCRR, TNFRSF19,
CD55, TEP1, TUBA4A, IGLJ5, ENSG00000158747, CCDC157, DUSP9, HMGXB3, ENSG00000218048, ALG1, ENSG00000250705, ENSG00000230310, TTLL4, CHRM1, LINC00383, WT1, ENSG00000234008, FLVCR1, MIB1, MIR4733HG, SQLE, EPN1, TMEM232, SLPI, SRD5A3-AS1,
MNX1-AS2, PIGH, PLEKHG2, SLC25A20, ENSG00000259687, NAA50P2, DHCR7, NVL, MTCH1, MVP, ZNF576, ZNF768, MIR7-3HG, SIRT5, AC010761.6, NME9, XIAP, ENSG00000261002, RND2, LOC105374971, RNF187, LINC02985, C19orf48P, AC093732.1, DNAJA1,
SNORD118, NDUFAF7, SSBP4, SLC5A2, DLX2, DERL2, AP1S3, YWHAG, IGLV1-51, AC020910.5, EPM2A, SLC25A5P5, ANKRD34C-AS1, DNAJC27-AS1, INAVA, SLC23A2, CT75, C1QBP, SIKE1, MSRA, PITX1-AS1, PILRB, TRIM47, ACOT11, KLHDC2,
PRKCZ, WASHC3, TXLNA, UGGT2, KHDC1, MICALL2, CRYZL2P-SEC16B, DCUN1D5, DUSP13B, HTT, MIR6865, CTH, ENSG00000228432, TP53I13, SLC12A9-AS1, GALNT12, ANKRD18B, NARS1, RPL37A-DT, ENSG00000224195, FAM76A, FAM20B, CXorf58, GTF2H2C, RGCC,
MLH3, AL592424.1, LHFPL5, ANKMY2, MEGF9, SOCS3-DT, TINF2, EMSY-DT, WIPI2, RPS2P36, NR4A3, TNFRSF21, RPS7, EIF2B3, AC005229.4, ENSG00000197912, Z97192.1, SMPD3, LINC01547, IFT172, RXFP3, ENSG00000252211, RAD54L, ADPRHL1, SLC30A6,
PODXL2, RHEB, FIG4, PPM1A, LOC100287792, IGLVV-58, CEP295NL, H2BC10, CATSPER1, RNU6-993P, PIGBOS1, N4BP1, GLRX5, ENSG00000283430, POLD3, CLIC1, AC078846.1, TMEM132D-AS1, TOMM5, CCDC24, KREMEN2, RASL11A, FTSJ1, ENSG00000269303, BMP4,
SMARCC2, AC024267.6, MIR219A1, ELK1, DBNL, CYB561D1, APPBP2, SLC26A10P, USP36, ENSG00000255236, PAFAH1B3, PCMTD1, ENAH, CCT4, TCP11L1, LINC03014, NAXE, DNAH11, RBM27-POU4F3, PROX1, RTF2, PLLP, MTHFD1, KIAA1191, TRIM56,
VPS13A, LRRC47, MORN1, FBXL14, NCSTN, VCAN, TXNL4A, NIF3L1, GPX3, AL031600.2, VPS9D1, CKLF-CMTM1, TRIM65, MRRF, CISD3, CASC11, HECA, SDHC, AGPS-DT, TPRG1L, GIN1, RNFT1-DT, RNH1, SLC6A6, ENSG00000264300,
TMEM208, CELF1, SNX17, HSPE1-MOB4, MDS2, ACYP2, RNU2-37P, VN1R106P, IL23A, PMS2P4, EEF1A1, ZNF48, NDUFV3, PHLDB1, GAB2, EIF4E3, PRR36, ZFY, AC084125.4, ZNF473, AL359711.2, PCBP1-AS1, PABIR2, LOC730668, AURKA,
SYNM, ACSF3, AGBL3, GRWD1, AC137936.1, FLVCR1-DT, DAP3, ATG16L1, TRAIP, AF129075.2, PPP4R1, TOMM7, HMGCR, LOC105372725, LIX1L-AS1, MTHFD2L, PER1, ARNT, SNORA57, LIF-AS2, NOL3, ACBD5, SLA2, TARDBP, EEF1AKMT3,
ANK1, UPF3B, AC011005.4, TIMM44, SRD5A1, FAM81A, PPWD1, KIF21A, FJX1, LETM2, GSK3A, RPL36A-HNRNPH2, AC009812.1, LSM8, FIGNL2-DT, CLASP2, CEP170B, SPRYD4, DRC4, ENSG00000272772, ZC3H12D, ZNF512B, ZNF839, RCCD1, AC009403.2,
AP2B1, ENSG00000272384, ENSG00000230955, CXXC1, RALB, ZNF747, ATN1, TRIOBP, MAP4K3-DT, TRAPPC6B, STAP2, RIDA, BRIP1, EIF3F, ETFDH, USP42, UBA1, CHD7, MAPKBP1, ENSG00000280440, AC105429.1, IFNAR2, SYT5, RPS27A, BRD8,
APOLD1, PGRMC2, PPIP5K2, PEX2, ENSG00000234509, GOLGA4, DRC7, TIAL1, ARPC5L, CCDC78, ENSG00000282718, SLC26A2, TCERG1, ENSG00000279407, SNORA71E, ELP1, AC106820.3, TNRC6B, RFFL, RASA1, EVI5L, ATP6V1C2, PLEKHG5, BCAP31, ZNF35,
LAMA2, NR1H2, EFCAB7, CD7, CUL5, ABLIM3, PDK1, SMIM2-AS1, KCNAB2, ENSG00000273784, ENSG00000239719, CHADL, GGN, ZEB2-AS1, RHOB, VXN, LARP1B, SERPINE1, RPL12P37, SYT17, CD47, ANP32B, PHLDA1, BPIFB1, ECI2,
ETF1, RPL24, SH3TC2-DT, MBIP, ENSG00000253603, STYK1, LYN, ZNF138, UTP4, ENSG00000205534, ENKD1, ENSG00000279742, PGM5, PYCR2, CMC1, ENSG00000206120, ENSG00000255568, CFLAR, FLII, RTTN, SAP30BP, COX7A2L, PRR3, ENSG00000203709, NMNAT1,
DDX11, NR1D1, MSRB3, MRPL35, MRI1, ADCY10P1, LDLRAD4, ENSG00000255329, MLF2, PLA2R1, HACE1, CBLN3, MARCKS, OIP5-AS1, HIPK3, AC024909.1, HROB, PTRH1, ENSG00000259595, MECP2, TMEM117, RBL2, ZNF554, PORCN, TMSB4X,
HAR1B, FABP3, RAB11B-AS1, AGBL2, ENSG00000232350, LNPEP, PPP2R5B, AC010973.2, GRTP1, CRTC2, LOC124907880, BZW1-AS1, RPP25, TSC22D4, ARHGAP10, CHKB, NRF1, PSAT1, TTLL7, AC015912.3, CAMKK2, RNF185, LURAP1L, HSPA1L, TMEM134,
HEIH, HNRNPD, RFX7, ENSG00000278966, SREK1, CCDC162P, ENSG00000270435, MIER1, SLC25A1, NOS3, SS18L1, DUSP16, ACTN4, RNU7-129P, GNAT2, LOC100128770, CHRNA7, ERAP1, PEMT, TULP1, AC005256.1, EPCIP-AS1, ENSG00000177855, ZIM2, CXXC4,
OSR1, ADRA2A, ENSG00000267986, LRRC42, AC011466.1, PELI1, AL023806.1, AP006623.1, UICLM, STAG3L4, SH3YL1, ITFG2, ENSG00000249141, RAB4B, ATP5MF-PTCD1, AL160035.1, CCNC, ENSG00000258674, WDR43, ZNF37BP, SEM1, GTPBP8, OS9, THBS3, CEP85L,
AFF4, ZNF574, ENSG00000235115, ENSG00000277809, ENSG00000279877, EIF2B4, DNAH3, ENSG00000274605, GLOD4, GATA3, ENSG00000214265, SLC39A13, BCRP2, FNTB, SLC39A7, TLCD1, PHLPP2, BBS7-DT, GRAMD1A, ZNF511-PRAP1, RN7SL296P, EPOR, ERLN, GCC1, PCGF6,
MIR3680-1, FAM43B, DDX54, SRRT, SOWAHC, NUF2, AIMP2, ATP5MK, PKP4, ANO10, RPL36A, TBX18, RPS14P6, OLFM1, CNIH1, ENSG00000233937, HOXA5, ENSG00000267168, MBD6, BCRP8, CAPN1-AS1, ENSG00000259349, UNC119B, KLC4, ENDOV,
SLC38A7, OCRL, BGLAP, DPYSL4, AC091180.5, IMMT, CFAP68, PCDH9, MOCS3, AL137798.1, PRADC1, AC004825.2, CCNF, UQCRH, ENSG00000270299, LUZP1, SNORD49A, DYNC2H1, CIRBP, LRRC40, UNK, LOC100129434, HSPA8, NAA60, FAN1,
SRPK2, PTBP2, PCYT1A, ZNF143, APOC3, ENSG00000255585, SLC9A7, AF111169.2, MBD3, SMOC1, UBE2L6, GLYCTK, PEX26, AC023790.2, ZFR2, H2BC18, ZNF398, KIZ, UBC, MC3R, IBA57, FIS1, MIR4740, DLST, TMEM184A,
PHACTR1, LINC02777, RGS2, AL356859.1, METTL2A, MT-TA, ENSG00000186940, MAOA, RNVU1-26, WDR41, XRN2, ATP6V0D1-DT, ENSG00000254979, TMEM200A, BEAN1-AS1, AAMP, SERPINA3, SLFN11, AL391834.2, CYP2W1, RBM12, AP003717.1, LOC100287808, GNL3, MIR153-1,
PPP1R16A, RRP9, RBKS, ARHGAP45, RBM47, PSRC1, AC008738.3, ZNF319, ENSG00000256221, PODNL1, MAP3K9-DT, B4GALT7, ERCC6L2, ENSG00000260341, RNVU1-3, WDR36, AC016735.1, ENSG00000223635, MTERF3, ABCF1, ZFPM1, SARAF, DTWD2, AC093620.1, APTR,
TNFRSF25, BNIP1, BCL2L2-PABPN1, SDSL, REL, NME1, CTCFL, SLC35A3, AC010319.5, RARS1, LSS, EXOC7, TENT5A, RELB, EMSY, UTP6, CD63, KCNS2, ACTR3C, GARS1, SACK1E, AC015819.2, SDHD, GTSE1, MUS81
